Williams-Beuren syndrome
Xenopus tropicalis, Alliance of Genome Resources disease annotations

A syndrome that is characterized by mild to moderate intellectual disability, a broad forehead, a short nose with a broad tip, full cheeks, and a wide mouth with full lips and difficulty with visual-spatial tasks and has material basis in hemizygous deletion of 1.5 to 1.8 Mb on chromosome 7q11.23.

Identifier: DOID:1928
Synonyms: Beuren syndrome; chromosome 7q11.23 deletion syndrome; chromosome 7q11.23 deletion syndrome, 1.5- to 1.8-MB; Fanconi Schlesinger syndrome; hypercalcemia-supravalvar aortic stenoses; hypercalcemia supravalvar aortic stenosis
Parent terms: is a autosomal dominant disease; is a chromosomal deletion syndrome; is a intellectual disability; is a supravalvular aortic stenosis
Evidence codes: IEA electronic annotation

Associated genes (22):
- gtf2ird1 (GTF2I repeat domain containing 1): implicated via orthology, IEA based on Gtf2ird1 (Mmu)
- bud23 (BUD23, rRNA methyltransferase and ribosome maturation factor): implicated via orthology, IEA based on BUD23 (Hsa)
- limk2 (LIM domain kinase 2): implicated via orthology, IEA based on LIMK1 (Dme)
- rcc1l (RCC1 like): implicated via orthology, IEA based on RCC1L (Hsa)
- nop2 (NOP2 nucleolar protein): implicated via orthology, IEA based on nsun-1 (Cel)
- ncf1 (neutrophil cytosolic factor 1): implicated via orthology, IEA based on NCF1 (Hsa)
- eif4h (eukaryotic translation initiation factor 4H): implicated via orthology, IEA based on EIF4H (Hsa), Eif4h (Mmu)
- baz1b (bromodomain adjacent to zinc finger domain 1B): implicated via orthology, IEA based on Baz1b (Mmu), baz1b (Dre)
- lox (lysyl oxidase): implicated via orthology, IEA based on Lox (Mmu)
- nsun5 (NOP2/Sun RNA methyltransferase 5): implicated via orthology, IEA based on nsun-5 (Cel)
- fzd3 (frizzled class receptor 3): implicated via orthology, IEA based on FZD3 (Hsa)
- gtf2i (general transcription factor IIi): implicated via orthology, IEA based on Gtf2i (Mmu)
- rfc5 (replication factor C subunit 5): implicated via orthology, IEA based on rfc5 (Dre)
- src (SRC proto-oncogene, non-receptor tyrosine kinase): implicated via orthology, IEA based on Src (Mmu)
- rfc2 (replication factor C subunit 2): implicated via orthology, IEA based on rfc2 (Dre)
- fzd9 (frizzled class receptor 9): implicated via orthology, IEA based on Fzd9 (Mmu), fzd9b (Dre)
- eln1 (tropoelastin 1): marker via orthology, IEA based on ELN (Hsa)
- fkbp6 (FKBP prolyl isomerase family member 6): implicated via orthology, IEA based on FKBP6 (Hsa)
- limk1 (LIM domain kinase 1): implicated via orthology, IEA based on LIMK1 (Dme), Limk1 (Mmu)
- clip2 (CAP-Gly domain containing linker protein 2): implicated via orthology, IEA based on Clip2 (Mmu)
- dlg4 (discs, large homolog 4): implicated via orthology, IEA based on Dlg4 (Mmu)
- dnajc30 (DnaJ heat shock protein family (Hsp40) member C30): implicated via orthology, IEA based on DNAJC30 (Hsa)
